# GO0008180 signalosome

Organism: Homo sapiens
Source: miEAA, miRWalk GO mature

microRNAs (95):
hsa-let-7a-5p, hsa-let-7b-5p, hsa-let-7c-5p, hsa-let-7e-3p, hsa-let-7e-5p, hsa-let-7f-5p, hsa-let-7i-5p, hsa-miR-1-3p, hsa-miR-100-5p, hsa-miR-106b-5p, hsa-miR-107, hsa-miR-10a-5p, hsa-miR-10b-5p, hsa-miR-1226-3p, hsa-miR-1229-3p, hsa-miR-124-3p, hsa-miR-125a-5p, hsa-miR-125b-5p, hsa-miR-1296-5p, hsa-miR-1301-3p, hsa-miR-1307-3p, hsa-miR-130b-5p, hsa-miR-146b-5p, hsa-miR-148b-3p, hsa-miR-149-5p,
hsa-miR-155-5p, hsa-miR-15b-5p, hsa-miR-16-5p, hsa-miR-17-5p, hsa-miR-181a-5p, hsa-miR-181d-5p, hsa-miR-182-5p, hsa-miR-183-5p, hsa-miR-186-5p, hsa-miR-187-3p, hsa-miR-18a-3p, hsa-miR-1914-3p, hsa-miR-192-5p, hsa-miR-193b-3p, hsa-miR-196a-5p, hsa-miR-196b-5p, hsa-miR-197-3p, hsa-miR-21-5p, hsa-miR-214-3p, hsa-miR-215-5p, hsa-miR-22-3p, hsa-miR-221-3p, hsa-miR-222-3p, hsa-miR-23a-3p, hsa-miR-23b-3p,
hsa-miR-24-3p, hsa-miR-25-3p, hsa-miR-26a-5p, hsa-miR-26b-5p, hsa-miR-296-3p, hsa-miR-30a-5p, hsa-miR-30b-5p, hsa-miR-30d-5p, hsa-miR-31-5p, hsa-miR-320a-3p, hsa-miR-324-3p, hsa-miR-324-5p, hsa-miR-326, hsa-miR-328-3p, hsa-miR-330-5p, hsa-miR-331-3p, hsa-miR-335-5p, hsa-miR-339-5p, hsa-miR-340-5p, hsa-miR-34a-5p, hsa-miR-361-5p, hsa-miR-378a-3p, hsa-miR-378a-5p, hsa-miR-423-3p, hsa-miR-423-5p,
hsa-miR-425-3p, hsa-miR-425-5p, hsa-miR-433-3p, hsa-miR-455-3p, hsa-miR-484, hsa-miR-501-5p, hsa-miR-505-3p, hsa-miR-615-3p, hsa-miR-652-3p, hsa-miR-7-5p, hsa-miR-744-3p, hsa-miR-744-5p, hsa-miR-760, hsa-miR-877-3p, hsa-miR-9-5p, hsa-miR-92a-3p, hsa-miR-92b-3p, hsa-miR-93-3p, hsa-miR-93-5p, hsa-miR-940
